TG(16:0/20:3n6/24:0)
Homo sapiens, Harmonizome dataset HMDB Metabolites of Enzymes

Link: http://www.hmdb.ca/metabolites/HMDB44337
Set type: metabolite
Association: protein-metabolite associations by manual literature curation
Measurement: association by literature curation

Genes (34):
MOGAT2 DGAT2 APOE CD36 CPT2 PNPLA4 APOA5 MOGAT1 SLC27A1 MGLL LPL MOGAT3 LIPE CETP DGAT1 PNLIP CEL APOA1 PNLIPRP2 PNPLA3 LIPC CES1 MTTP PNLIPRP1 APOA4
CPT1A CPT1B LIPA LIPG APOC3 PLB1 P4HB APOB LIPF
